Organism: Homo sapiens
Source: Harmonizome dataset HuGE Navigator Gene-Phenotype Associations
Set type: phenotype
Association: gene-phenotype associations by automated GWAS curation
Measurement: genetic association by text-mining

Genes (154):
ORM1, PROC, F2, LDLR, PLA2G7, CYP3A5, SERPINA1, TUBB, MMP1, SELL, VWF, PKD1, ITGA3, CETP, CYP1A2, KNG1, JAK2, THBS2, GNAS, VHL, F8, STX2, ADAMTS13, STXBP5, PLAT,
GGCX, ZNF366, UCP3, F12, CHAT, TFPI, TBXAS1, LIPC, AGT, ADRB3, F13A1, APOC3, FGB, GATA4, PTGS2, CPB2, FGG, CD36, CYP7A1, PON2, TNFSF4, ITGA2B, CSF1, MAPT, GRK5,
DDAH1, CYP2C9, VCAM1, CYP3A4, LPL, ACE, MMP9, IL1A, CAV1, PDE4D, GP6, IL18, NOS3, SERPINE1, SELE, F5, TLR4, GP9, CYBA, ESR1, TET2, IL1B, F13B, PPARA, F10,
IL6, CRP, P2RY12, MBL2, APOA5, IL5, EPCAM, PROCR, TIMP2, SH2B3, FUT3, THBD, F3, ABCA1, TLR2, PTPRD, GNB3, APOE, ADRB2, SCNN1A, ITGA2, GCKR, CALR, CBS, HRG,
DMPK, MTHFR, ARHGEF10, ALOX15, VEGFA, ALOX5AP, ADD1, FGA, PTGER2, APOB, F7, PPARG, LIPG, IL10, TGFB1, AGTR1, EPHX1, DHFR, GP1BA, EGFR, SELPLG, ITGB3, APOA4, ABCB1, IL1RN,
LRP1, PROZ, ICAM1, KRAS, MMP3, VKORC1, F11, AGBL1, PROS1, EDEM2, LTA, ABO, CYP2B6, TAF1, CYP2C19, SELP, CXCL8, CYP4F2, CD14, SLC19A1, NPPA, PON1, ANXA5, APOH, OLR1,
TNF, TUBB1, IRF1, THBS4

Gene list: Thrombosis
formation within a tissue or the vascular lumen of a thrombus, an aggregation of coagulated blood containing platelets, fibrin, and entrapped cellular elements (Mammalian Phenotype Ontology, MP_0005048)
